Transcription factor: SKOR1 (SKI family transcriptional corepressor 1)
Species: Homo sapiens
Database: ChEA3 tissue library, pancreas
Content: genes co-expressed with the factor in samples of this tissue

Co-expressed genes (300):
ZFPM2, BPIFB3, CLEC18C, RP11-358N4.3, DUX4L19, SLC38A9, BBS5, GU182352.1, RP11-192H23.4, FAM90A10, GTF2IP13, SAPCD2P4, FAM90A23, REXO1L2P, RP11-546B8.6, SAPCD2P1, GAS2L1P1, OTOF, FAM90A24, DUX4L18, SPPL2C, PPP1R26P3, DUX4L16, PPP1R26P5, CLEC18A,
GSG1L, TLX2, DUX4L8, CICP19, DUX4L25, RILPL2, DUX4L17, GRAMD4P1, OTP, AC009299.5, METTL21A, ABHD17AP7, USP17L9P, AMDHD1, FAM90A12, DRD5P2, FOXI2, RP11-822E23.5, MS4A4E, FOXN4, DUX4L26, CDH16, MZB1, KNCN, CES3,
GPR31, C1QTNF9, RP11-69H7.2, OPN4, SKOR2, BCRP2, TREML2, C15orf40, ANHX, TSSC2, GRAMD4P4, SIRPB1, ACTL7B, RP11-56P9.10, IGHV3-75, ADAMTS7P3, DUX4, DUX4L46, RP11-24M17.5, PRM2, SPDYE15, RP11-1023L17.2, RP11-427G18.1, GDF2, FAM231A,
CABP1, RIMBP3, ADGRE2, RP11-775L16.1, GOLGA8DP, DUX4L4, AC118758.1, AC007322.7, ELOA3P, MPO, FRMD1, EVX2, AC005034.2, KLHL6, TUBB1P2, POTEB3, SLC22A20P, FOXN1, LRRTM4, ZIC4, CICP13, LOXHD1, RP11-368M16.10, MTCO1P1, SHANK1,
ADAMTS7P1, RP11-548K12.13, OTOG, RAB44, CSPG4P4Y, MS4A6A, SLC20A1P3, TSPY2, FAM197Y8, LELP1, CDC27P3, SCN4A, CLEC4E, AC009299.4, AC010141.6, RP11-483E23.4, RP11-794P6.2, RP11-583F24.4, SPATA31D4, AQP7, ACKR5, TSPY11P, RP11-554D14.1, ADAM6, AC008132.13,
BSNDP4, BCAP31P2, SLC24A4, TTTY25P, FEM1AP3, AIRE, CHRNA4, POM121L12, MYO18B, CLEC20A, CICP4, CSPG4P10, CT476828.20, LRTM2, TBC1D29P, GOLGA8K, RP11-705C15.2, KRT71, KRT73, ELOA2, RP3-359N14.1, TBPL2, GPR139, CICP26, ANKLE1,
PABIR3, MED9, LMAN1L, RP11-10O17.1, DNAH17, EVA1C, TTC7B, KRT3, TMTC1, KIR3DX1, KLK3, DNM1P34, ACOT11, FYB2, ELL2P2, RP11-726G1.1, IFNL4, NUTM2B, RNASE10, ACSM5P1, PWWP2AP1, PLA2G2F, OR2M5, C16orf96, ZAN,
WHAMMP3, SPZ1, CLXN, FEM1AP4, CNTN2, CICP11, TSPY1, DUX4L32, STARP1, CSPG4P13, LINC02898, ST6GALNAC2P1, LILRA2, MFRP, BCRP3, ADH4, LPAL2, TPCN2, CICP8, CCDC180, RP11-285M22.2, C4BPB, MYO5BP3, SUCLG2P4, MYO15A,
ABCG4, CAPS2, AC103564.6, RP11-19P22.7, CTD-3088G3.8, RP11-564C4.4, KRTAP2-1, AC009947.2, SYNE3, AC007322.1, USP17L2, ARL17A, PATE2, SSPOP, OR2M1P, MRPS5, RP11-294C11.9, ABC7-42404400C24.1, CHAT, KRT17P4, CABP2, BX004987.1, DMRTB1, GADL1, TBC1D3JP,
DNAH11, DNM1P51, KCNT1, HRH2, OR10N1P, MRGPRX4, SPATA31E2P, TBC1D3P2, AF238378.7, SLC14A2, LIM2, CHRND, GARRE1, OR2H1, TMEM235, LILRB5, UROC1, TMEM132E, RP11-432M8.5, NANOS2, MTHFSD, LYZL6, ROCK1P1, DLGAP2, MRGPRX3,
CDH23, FCRL3, C12orf60, TBC1D26, EPS15P1, RP11-347H15.1, RP11-241I20.4, SMG1P7, RP11-863N1.4, TSPY3, TTC34, SLC20A1P2, ZNF385C, TPTEP1, CHEK2P2, CDH8, CDY17P, LBX1, PHKG1P1, CICP20, CYP4F9P, PGLYRP1, KLF8, SLC7A15P, ZNF200,
CNN2P7, MYF5, PRR23B, WTIP, TBC1D1, NOBOX, MOXD2P, ADAD2, FEM1A, H2BC15, NPAP1P7, KRT28, FP325317.1, RP11-12A20.6, KRT77, TESPA1, SLC22A12, LTO1, RCC2P2, AC006335.10, KRTAP10-5, SMAD2, REXO1L1P, LCT, PRAMEF30P
